Angiomatoid Fibrous Histiocytoma
Rattus norvegicus, Rat Genome Database disease ontology annotations

Identifier: DOID:9005086
Parent terms: is a malignant fibrous histiocytoma
Evidence codes: ISO sequence orthology

Genes annotated directly (1):
- Creb1 (cAMP responsive element binding protein 1): ISO from CTD; ISO from OMIM
